# 15930339-Table2

Organism: Homo sapiens
Source: Harmonizome dataset GeneSigDB Published Gene Signatures
Set type: PubMedID
Association: gene-PubMedID associations by PubMedID of publication reporting gene signature
Measurement: association by data aggregation

Genes (24):
COL6A3, CTSK, LUM, C1S, ACADSB, INHBA, FGB, MT1X, TIMP2, SPINK1, MT1F, POSTN, SULF1, MT1H, CTSE, MFGE8, AKAP12, FN1, STIP1, NUTF2, RGS1, MT1E, COL1A2, RFX5

Study: PMID:15930339
Link: http://genesigdb.org/genesigdb/signaturedetail.jsp?signatureId=15930339-Table2
